# MP_ABNORMAL_POSTURAL_REFLEX

Organism: Mus musculus
Source: MSigDB 2026.2.Mm, Mammalian Phenotype Ontology

any anomaly in the responses that control the normal position of the trunk and extremities and/or posture

Members (200):
Prss2, Sox2, Mcoln3, Prpf6, Prrt2, Hecw1, Cyba, Utp4, Zeb1, Maoa, Kcnq1, Eogt, Plod2, Noxo1, Arf2, Mdk, Pcdh15, Hipk4, Itpr1, Hfe, Serpinb5, Nr2f1, Lepr, Npy1r, Tent5a,
Cacna1a, Stat1, Faah, Eefsec, Idh3b, Eml1, Gnas, Myo7a, Rora, Bsn, Sod2, Kcnj10, Vamp1, Fgf7, Tnnc1, Ndufs4, Grm7, Catsperz, Shank2, Otog, Scn1a, Shank3, Zic1, Fastkd5, Ighmbp2,
Myo5a, Lgi4, Kmt2d, Six1, Lamb1, Cep170b, Gnao1, Gabrb3, Trib2, Zic4, Zfp689, Agbl1, Vegfa, Klf7, Hnrnpu, Tbx10, Slc24a5, Pkp4, Atcay, Grm1, Ccl2, Adnp, Eef1b2, Foxa2, Gch1,
Gramd2b, Pfdn6, Ube2l6, Taok3, Dnajc5, Dst, Gnb1, Tubb4a, Inpp4a, Ky, Mcub, Nt5dc2, Kcnj6, Inhbb, Nlgn3, Galc, Efnb3, Wars1, Sall3, Nptn, Abcd3, Eps8, Ntn1, Afg3l2, Foxp2,
Prepl, Igsf11, Cacng2, Tlr3, Slc8b1, Slc30a4, Lpgat1, Clcn1, Atp2b1, Hsd17b1, Pcnx4, Cdh23, Wfs1, AU040320, Ache, Pou4f1, Kcne1, Gcdh, Samm50, Atp2b2, Atp1b2, Atp2a2, Scx, Gabrg2, Mmaa,
Nek11, Hexb, Ipp, Vegfb, Chd7, Atp6v0a1, Aadat, Bdnf, Nox3, Slc6a5, Otop1, Ydjc, Abcg8, Avp, Gipr, Bace1, Cimap1d, Glra1, Phkb, Usp46, Epgn, Cul3, Alg2, Postn, Polr1c,
Svop, Reln, Napa, Bloc1s4, Scn10a, Ltn1, Grid2, Jup, Npy2r, Pmp22, En2, Trpv1, Suco, Hapln1, Ccl3, Spag17, Chn1, Nr4a2, 2310039L15Rik, Zfp827, Ucp2, Zfp706, Matr3, Grin1, Fbxo10,
Selenop, Cfl2, Lmx1a, Cacnb4, Srbd1, Rnf217, Dab1, Whrn, Bloc1s5, Epha10, Rxylt1, Ppfia4, Tpk1, Casr, Bmal1, Rnd3, Yeats2, Fgf3, Glrb, Rnf25, Ntrk2, Trf, Zmpste24, Ush1c, Ano8

Exact source: MP:0002980
